# autosomal dominant distal hereditary motor neuronopathy 12

Organism: Xenopus laevis
Source: Alliance of Genome Resources disease annotations
Evidence codes: IEA electronic annotation

An autosomal dominant distal hereditary motor neuronopathy that has material basis in heterozygous mutation in the REEP1 gene on 2p11.2.

Associated genes (2):
- reep1.S (receptor accessory protein 1 S homeolog): implicated via orthology, IEA based on REEP1 (Hsa)
- reep1.L (receptor accessory protein 1 L homeolog): implicated via orthology, IEA based on REEP1 (Hsa)

Identifier: DOID:0111205
Synonyms: DHMN5B; DHMN VB; distal hereditary motor neuronopathy, Harding type VB; distal hereditary motor neuronopathy type 5B; distal hereditary motor neuronopathy type VB; distal hereditary motor neuropathy, Harding type VB
Parent terms: is a autosomal dominant distal hereditary motor neuronopathy
